let-7-5p
Drosophila melanogaster, TargetScan Fly 7.2

Method: predicted from conserved seed matches in 3' UTRs; 8mer sites are usually the strongest, then 7mer-m8 and 7mer-A1

Predicted targets whose best site is 7mer-a1 (50):
ac AdamTS-B anchor apn bin BomS2 BuGZ Cdc7 CG11398 CG12290 CG14669 CG15894 CG31038 CG31176 CG33203 CG42795 CG44085 CG46320 CG7987 CG9514 CLIP-190 Dora eEF1alpha1 Eip93F EndoU
ETHR eyg Golgin245 Hecw Hipk HLH54F ifc Kul nmo para Pgm1 plum ps rgn Rubicon S6k sfl Spt20 sqd Tob Trpgamma Usp20-33 yata ytr zld

Predicted targets whose best site is 7mer-m8 (10):
CG15465, CG43102, Dh44, ich, ihog, kek4, nAChRalpha6, Vps13, wap, Yod1

Predicted targets whose best site is 8mer (34):
- EcR (Ecdysone receptor)
- Notum (notum)
- CG46385 (uncharacterized protein)
- waw (waclaw)
- jing (jing)
- inaF-B (inaF-B)
- bru2 (bruno 2)
- CG17343 (uncharacterized protein)
- CG13088 (uncharacterized protein)
- apt (apontic)
- Gbs-76A (Glycogen binding subunit 76A)
- CG12914 (uncharacterized protein)
- stet (stem cell tumor)
- Atf3 (Activating transcription factor 3)
- ab (abrupt)
- CG9098 (uncharacterized protein)
- Ldh (Lactate dehydrogenase)
- REPTOR (Repressed by TOR)
- hep (hemipterous)
- rib (ribbon)
- Nepl3 (Neprilysin-like 3)
- heca (headcase)
- Vha36-3 (Vacuolar H[+] ATPase 36kD subunit 3)
- cwo (clockwork orange)
- CG43373 (uncharacterized protein)
- MRP (Multidrug-Resistance like Protein 1)
- inaF-A (inaF-A)
- hry (hairy)
- Imp (IGF-II mRNA-binding protein)
- chinmo (Chronologically inappropriate morphogenesis)
- inaF-C (inaF-C)
- CG18265 (uncharacterized protein)
- hkb (huckebein)
- CG14414 (uncharacterized protein)
